GO term: positive regulation of immunological synapse formation
Species: Homo sapiens
Database: Gene Ontology annotations
Description: Any process that activates or increases the frequency, rate or extent of immunological synapse formation.
Identifier: GO:2000522
Synonyms: positive regulation of formation of immunological synapse
Parent terms: is a positive regulation of cellular process; is a regulation of immunological synapse formation
Regulates: positively regulates immunological synapse formation
Aspect: biological process
Evidence codes: IEA electronic annotation; ISS sequence or structural similarity

Genes annotated directly (2):
- CCR7 (C-C motif chemokine receptor 7): involved in, ISS; IEA
- NEDD9 (neural precursor cell expressed, developmentally down-regulated 9): involved in, ISS
